# resistance to chemicals: decreased (3-(ethoxycarbonyl)psoralen)

Organism: Saccharomyces cerevisiae S288C
Source: Saccharomyces Genome Database phenotype annotations

Genes whose perturbation gives this phenotype (3):
- PSO2 (DNA cross-link repair protein PSO2): unspecified, classical genetics, UV irradiation PMID:7009316
- REV3 (DNA-directed DNA polymerase): unspecified, classical genetics, UV irradiation PMID:7009316
- RNR4 (ribonucleotide-diphosphate reductase subunit RNR4): unspecified, classical genetics, UV irradiation PMID:7009316

Parent terms: is a resistance to chemicals: decreased
